# protein prenylation (GO:0018342)

Organism: Caenorhabditis elegans
Source: WormEnrichr library GO Biological Process GeneRIF Predicted zscore
Set type: genes predicted for the term from their co-expression with genes already linked to it

Genes (200):
acl-11, aipl-1, air-1, algn-11, algn-13, algn-9, aos-1, B0035.3, B0041.5, B0041.8, B0207.6, B0336.7, bath-15, C05C10.5, C06H2.7, C07H6.2, C09G12.17, C10E2.4, C17G10.1, C27F2.9, C37C3.9, C47E12.2, C47G2.4, C48B4.11, C55B7.11,
C56A3.4, cchl-1, cdk-11.1, chdh-1, chn-1, cids-1, cmt-1, coq-5, cpf-1, cpna-3, cutc-1, cyb-2.2, cyk-7, D2024.5, D2030.7, D2096.7, dhs-1, dnj-16, drp-1, dvc-1, eco-1, edc-3, egli-1, eif-2A, F10D11.2,
F18A1.7, F26A1.1, F30F8.1, F32D8.14, F32D8.5, F36A2.9, F44E2.10, F46B6.4, F46F11.8, F48A11.4, F49E8.7, F54D5.9, F55G1.6, F56D1.1, fan-1, fbf-1, fbxa-64, fbxc-47, fem-1, gen-1, ggtb-1, gna-2, got-2.1, gphr-1, gras-1,
gro-1, gtf-2E1, gtf-2H3, H14A12.3, hpo-19, hpo-42, hrdl-1, idi-1, ints-11, inx-14, iscu-1, K04F10.3, K08F4.3, kbrl-1, let-391, lid-1, M106.3, M110.3, madf-8, mct-5, mdt-22, mec-15, mel-26, melo-2, metl-1,
mett-10, mex-6, micu-1, miga-1, mina-1, mlcd-1, mstr-1, natb-1, natc-1, nepr-1, nfyc-1, nish-1, nol-9, npp-22, npp-23, nra-2, nxf-2, oef-1, ooc-5, pbs-3, pbs-4, pbs-7, pde-12, pdtf-1, pir-2,
pos-1, prp-18, R07E5.7, R09F10.8, R148.4, R74.7, rad-8, ran-4, rilp-1, rpap-2, rpn-5, rpt-1, rpt-2, rpt-3, set-31, skpt-1, skr-17, slfl-3, smg-5, sna-1, sod-2, spn-4, spo-11, spsb-2, srx-55,
str-24, syp-2, T07E3.3, T09B4.2, T09B9.1, T10B11.6, T10E9.2, T12C9.7, T13H5.8, T14B4.3, T22F3.2, taf-11.3, tag-340, tbce-1, toc-1, trcs-1, tre-1, tut-2, ubc-6, ucp-4, use-1, usp-14, usp-46, uvs-1, vps-26,
vps-29, vps-51, W02D7.5, W02D9.4, wdr-4, wdr-83, wht-7, xrep-4, Y110A7A.15, Y47G6A.25, Y4C6A.3, Y50D4C.6, Y53C10A.6, Y55F3AM.9, Y57A10A.5, Y57E12AL.1, ZC308.4, ZC477.3, zif-1, zipt-11, ZK1236.1, ZK1236.8, ZK287.7, ZK643.2, ZK856.4
